behavioral response to cocaine (GO:0048148)
Homo sapiens, miEAA, GO Annotations indirect mature

microRNAs (16):
hsa-miR-7162-5p hsa-miR-124-3p hsa-miR-516a-3p hsa-miR-7850-5p hsa-miR-4709-3p hsa-miR-4520-3p hsa-miR-335-5p hsa-miR-3188 hsa-miR-516b-3p hsa-miR-9-5p hsa-miR-4529-3p hsa-miR-143-3p hsa-miR-4770 hsa-miR-4520-2-3p hsa-miR-26b-5p hsa-miR-6088
